microRNA set: Fuchs endothelial dystrophy
Species: Homo sapiens
Database: miEAA, MNDR precursor

microRNAs (1):
- hsa-mir-29a
